Organism: Danio rerio
Source: Alliance of Genome Resources disease annotations
Evidence codes: IEA electronic annotation

Associated genes (2):
- nf1b (neurofibromin 1b): implicated via orthology, IEA based on NF1 (Hsa)
- nf1a (neurofibromin 1a): implicated via orthology, IEA based on NF1 (Hsa)

Disease: plexiform neurofibroma
A type of neurofibroma manifesting as a diffuse overgrowth of subcutaneous tissue, usually involving the face, scalp, neck, and chest but occasionally occurring in the abdomen or pelvis. The tumors tend to progress, and may extend along nerve roots to eventually involve the spinal roots and spinal cord. This process is almost always a manifestation of NEUROFIBROMATOSIS 1. (From Adams et al., Principles of Neurology, 6th ed, p1016; J Pediatr 1997 Nov;131(5):678-82)
Identifier: DOID:5151
Synonyms: Elephantiasis Neuromatosis; Pachydermatocele; Plexiform Neurofibromas; Plexiform Neuroma; Plexiform Neuromas; Tumor Royale
Parent terms: is a neurofibroma
